Organism: Homo sapiens
Source: Harmonizome dataset GO Biological Process Annotations 2015
Set type: biological process

Genes (139):
ACIN1, ACTRT1, ADAMTS7, ADRB2, AKR1E2, ALPK1, AMBRA1, ANXA5, ASB2, ATG13, ATG7, ATP1B1, BECN1, BLOC1S1, BOC, C5, CA7, CALCB, CAPS, CD163L1, CD93, CHAF1B, CHST3, CLVS1, COX8A,
CRNKL1, CSPG5, DKKL1, DNAAF2, DNM1L, DPF3, DZANK1, EIF2S1, EVA1B, FABP1, FAM131B, FAM13B, FANCC, FANCF, FCGR3B, FGFBP1, GABRA5, GDF5, GMIP, HAPLN1, HAX1, HCAR1, HPR, HSF2BP, HTRA2,
IPPK, IST1, ITPKC, KCNK3, KIAA1549L, KRCC1, KRT15, KRT6A, KRT73, LARP1B, LENG9, LMCD1, LSM4, MAP1A, MAP1LC3B, MAP2K1, MAP3K12, MBD5, MDH1, MEX3C, MRPS10, MRPS2, MSTN, MTOR, MYH11,
MYLK, MYOM1, NDUFB9, NEFM, NR2C2, NTHL1, NUP93, OBSCN, P2RX5, PARK7, PDK1, PEX13, PEX3, PFKP, PGK2, PHYHIP, PI4K2A, PIK3CA, PINK1, PLOD2, PNPO, PPY, PRKD2, PRKG1, PRKN,
RBIS, REP15, RFWD3, RIMS3, SERPINB10, SFRP4, SLC1A3, SLC1A4, SLC22A3, SLC35B3, SLC35C1, SLC37A4, SLC6A1, SLCO1A2, SMURF1, SNRPB, SNRPD1, SNRPF, SNTG1, SQSTM1, SREBF1, STAT2, STK32A, STOM, SUPT3H,
TBC1D5, TEX38, TIGAR, TMEM203, TMEM39A, TMEM39B, TP53, TREM1, TXLNA, VDAC1, YIPF1, ZCCHC17, ZNF189, ZNF593

Gene list: regulation of mitochondrion degradation
Any process that modulates the frequency, rate or extent of mitochondrion degradation (mitophagy). (Gene Ontology, GO_1903146)
Link: http://amigo.geneontology.org/amigo/term/GO:1903146
